Organism: Drosophila melanogaster
Source: FlyBase phenotype annotations (phenotypic class, or the anatomical structure affected)
Aspect: phenotypic class

Genes whose perturbation gives this phenotype (10):
- bigmax (bigmax): bigmax<1> PMID:23593032
- Vps8 (Vacuolar protein sorting 8): Vps8<1> PMID:27253064
- CCT4 (Chaperonin containing TCP1 subunit 4): CCT4<LL03589> (recessive, somatic clone) PMID:30792539; CCT4<KG09280> (recessive, somatic clone) PMID:30792539
- Nab2 (Nuclear polyadenosine RNA-binding 2): Nab2<ex3> PMID:24671764
- clu (clueless): clu<d08713> PMID:23342118
- inv (invected): inv<Δ45> PMID:25172431
- tefu (telomere fusion): tefu<atm-6> PMID:19240120
- Ino80 (INO80 complex subunit): Ino80<psg25> PMID:24468295
- Atg17 (Autophagy-related 17): Atg17<3F5> PMID:23819996; Atg17<4G7> PMID:23819996
- mtd (mustard): mtd<MI02920-TG4.0> PMID:31785787

Further genes annotated to more specific terms (4):
CG8004, Tps1, DENR, mtgo

Phenotype: majority die during pharate adult stage
A phenotype of a population that is the death of the majority of animals in that population during the pharate adult stage.
Identifier: FBcv:0002036
Parent terms: is a majority die during P-stage; is a some die during pharate adult stage
Child terms with annotated genes: lethal - all die during pharate adult stage (5)
